DNAH9 (Homo sapiens): relations recorded in MSigDB transcription factor motif sets

DNAH9 has its expression controlled by FOXN1; MIF; POU2F1; RFX1; SP1; TAL1; TCF4.